ZNF830 (zinc finger protein 830)
Homo sapiens, ChEA3 tissue library, osteoblast

Content: genes co-expressed with the factor in samples of this tissue

Co-expressed genes (300):
WDR53, PIGC, KRT10-AS1, DYRK4, PIGBOS1, BTF3L4P2, APOM, NUDT8, ICAM3, TXNL4B, CHCHD4, METTL18, RPF1, RP11-302B13.5, PMS2P1, NOP16, PSMC1P1, RPS2P32, PINX1, HPF1, SPMIP4, PEMT, PYM1, FUOM, TBP,
SDHAF3, MED18, RTN4IP1, CHURC1-FNTB, DHRS4L2, RPP40, SHLD1, DNAL4, CH17-13I23.3, PAK1IP1, SYCE3, MARS2, RIBC2, RPSAP9, ZNRD2, TRMT6, CENPS, ZFAND2A, NANOS3, NT5M, NUFIP1, FABP5P7, SIGIRR, HDDC3, C18ORF21,
NDUFAF4, NOX1, LNP1, SNRPB2, TMEM223, ATRIP, ATG101, RP3-461F17.3, PSD, GTF2E2, BOLA1, CMC4, THAP10, TMEM208, GNG5, GPR19, TMEM186, C2orf76, ATP5MC1P4, NPM1P9, EAF2, PSMC2, MRPL20, ABC13-47656900H15.1, SERHL2,
RPP25, PRADC1, CFAP45, TRMT10C, CAMTA1, ATP23, STYXL1, HSD3BP5, RUMY3, TTF1, AKR1C7P, CALHM6, FGFBP3, PAGR1, LYSMD2, AP000580.1, TMEM265, AC073135.3, C11orf98, RPL12P16, MT1F, RPL13AP5, ST20-MTHFS, SEC61B, FABP5,
RBAK-RBAKDN, NXT1, MRPL30P1, PAX6, MED10, FAM86C2P, RPS28P7, PET117, MAD2L1BP, APOO, MANF, CLDND2, CCK, DUSP12, C6orf52, RUMY2, PRPS2, ST20, HSD3B1, RP11-343H5.4, GNA15, NIFK, NEURL3, RPS7P10, DNLZ,
RP11-734J24.1, RBM4B, RP11-195F19.5, KCNE2, RP11-38C17.1, RAMAC, CR1L, GLRX2, GTF2B, KLRC3, NPM3, CLP1, CCDC124, SUPT3H, GOLGA7, TRMT10A, RITA1, RP11-61N20.3, GGACT, TEX30, RPS24P8, TAF1A, ECE2, RRS1, SMIM1,
DAD1, HIGD1B, MRPL9, ZNF670, FTH1P19, INKA1, CEP15, SGF29, RP11-83J16.1, ZMYND19, TMSB15A, RPS23P1, C7orf33, NOL7, CATSPER1, RP11-476I15.6, RALYL, SLC35B1, MRPL24, MRM1, RP11-108M9.5, REEP1, SPCS2P4, EPCAM, RLN2,
NSMCE3, LCE1C, BOLA2, CCDC12, ADORA2B, RP11-492M23.2, PRRG2, DCPS, WDR25, ETV2, HMGN2P31, RP11-134E15.2, RPS27P25, WFDC2, HMSD, MGMT, AC009506.2, PARK7, MRPL36, RPL7P1, MRPS31, TLCD1, PDYN, FAM184A, PRAMEF1,
REM2, RPL32P29, NPM1P10, CALML4, LKAAEAR1, MSMB, S100A2, CISD2, TMEM203, TMEM52, UQCC4, AC138517.5, MBD3L3, RP11-632C17__A.1, TBCB, SATL1, PIGH, SUMO2P17, MBD3L4, ARF5, GPR3, FNDC11, ZNF593, MSL3B, AC007969.5,
DEFB4B, CDK5, LSM1, SVBP, LGALS7, CRYBA1, OST4, MDP1, AIMP2, CCNQ, RGS19, LHX3, RPL26L1, PDSS1, CITED1, RP11-210H10__A.1, RP5-1055C14.6, COA6, BATF3, PDCL3, SNX18P14, DNAAF2, BLVRA, PPIAP22, EMG1,
VPS72, APOC3, CTB-25J19.1, RP11-432M8.9, LYSET, RP11-633G11.1, RP4-539M6.18, ARMCX6, RP11-10G12.1, DYNLL1, STOML3, TMEM191A, BCL2A1, RP11-662I13.1, EIF4EBP1, OR2W5, ZNF101P1, CHCHD1, IGLVIV-66-1, FAM24A, RPA2P2, OR2W6P, RP11-229C3.4, RHEBP1, CTB-70D19.1,
COQ3, TRIM51, TTC9C, CFAP141, PLGRKT, KRTAP9-8, AC010412.1, AC022405.1, BORCS7-ASMT, NDUFAF1, MPHOSPH6, RP11-15H7.2, TMEM60, KRT222, TBCC, LSM6, RP5-1128N12.2, RPL7AP66, TMA16, PXMP2, CTC-487M23.8, RP11-107P7.6, TIMM17B, LYZL2, C1D
